Organism: Rattus norvegicus
Source: miEAA, miRWalk GO mature

microRNAs (2):
- rno-miR-145-5p
- rno-miR-9a-5p

microRNA set: GO0001046 core promoter sequence specific dna binding
